Organism: Dictyostelium discoideum
Source: Gene Ontology annotations
Aspect: biological process
Evidence codes: IBA biological aspect of ancestor; IEA electronic annotation

Genes annotated directly (1):
- ndufa5 (NADH dehydrogenase): involved in, IEA; IBA

Genes annotated directly: involved in, IBA (4):
- ndufs4 (ETC complex I subunit conserved family protein)
- sdhB (complex II, iron-sulfur protein subunit)
- cox1/2
- nad2

Genes annotated directly: involved in, IEA (6):
aifB, aifC, aifD, cox3, cytB, etfdh

Further genes annotated to more specific terms (27):
DDB_G0284799, ndufv2, DDB_G0283669, dgk, cxgE, ndufs8, sdhA, uqcrh, cytC, DDB_G0293946, ucr, nad7, sdhC, nad4, sdhD, nad5, uqcrb, cxgS, ndufv1, uqcrq, roco4, cyc1, DDB_G0285021, DDB_G0267552, nad11,
nad4L, cxeA

GO term: respiratory electron transport chain
A process in which a series of electron carriers operate together to transfer electrons from donors such as NADH and FADH2 to any of several different terminal electron acceptors to generate a transmembrane electrochemical gradient.
Identifier: GO:0022904
Synonyms: electron transfer
Parent terms: is a electron transport chain; part of cellular respiration
Child terms with annotated genes: aerobic electron transport chain (26); ATP synthesis coupled electron transport (29)
